microRNA set: L-glutamate transmembrane transporter activity (GO:0005313)
Species: Rattus norvegicus
Database: miEAA, GO Annotations indirect mature

microRNAs (2):
- rno-miR-7a-5p
- rno-miR-327
